Organism: Danio rerio
Source: Gene Ontology annotations
Aspect: biological process
Evidence codes: IEA electronic annotation

Genes annotated directly (1):
- pikfyve (phosphoinositide kinase, FYVE finger containing): involved in, IEA

GO term: 1-phosphatidyl-1D-myo-inositol 3,5-bisphosphate metabolic process
The chemical reactions and pathways involving 1-phosphatidyl-1D-myo-inositol 3,5-bisphosphate.
Identifier: GO:1903100
Synonyms: 1-phosphatidyl-1D-myo-inositol 3,5-bisphosphate metabolism
Parent terms: is a glycerophospholipid metabolic process
